Organism: Candida dubliniensis CD36
Source: Gene Ontology annotations
Aspect: biological process
Evidence codes: IEA electronic annotation

Genes annotated directly (1):
- THR1 (homoserine kinase): acts upstream of or within, IEA

GO term: L-threonine metabolic process
The chemical reactions and pathways involving threonine (2-amino-3-hydroxybutyric acid), a polar, uncharged, essential amino acid found in peptide linkage in proteins.
Identifier: GO:0006566
Synonyms: threonine metabolism
Parent terms: is a proteinogenic amino acid metabolic process
